Organism: Caenorhabditis elegans
Source: WormEnrichr library Anatomic Associations WormBase 2018
Set type: genes associated with an anatomical structure

Genes (27):
- arl-13 (ADP-ribosylation factor-like protein 13B)
- arl-6 (ADP-ribosylation factor-like protein 6)
- bbs-1 (BBSome complex member BBS1)
- bbs-2 (BBSome complex member bbs-2)
- bbs-5 (BBSome complex member bbs-5)
- bbs-8 (Tetratricopeptide repeat protein 8)
- ceh-13 (Homeobox protein ceh-13)
- che-13 (Intraflagellar transport protein che-13)
- che-2 (WD_REPEATS_REGION domain-containing protein)
- cho-1 (High-affinity choline transporter 1)
- dmd-3 (Doublesex- and mab-3-related transcription factor dmd-3)
- eat-20 (Abnormal pharyngeal pumping eat-20)
- gly-2 (Alpha-1,6-mannosylglycoprotein 6-beta-N-acetylglucosaminyltransferase)
- ins-2 (putative insulin-like peptide beta-type 2)
- ldb-1 (LIM domain-binding protein 1;LIM interaction domain-containing protein)
- lov-1 (Location of vulva defective 1)
- mab-20 (Semaphorin-2A)
- mab-21 (Protein male abnormal 21)
- mab-23 (DM domain-containing protein mab-23)
- mab-3 (Protein male abnormal 3)
- mec-6 (Mechanosensory abnormality protein 6)
- osm-12 (BBSome complex member bbs-7)
- osm-5 (Intraflagellar transport protein 88 homolog)
- pkd-2 (Polycystin-2)
- sop-3 (Mediator complex subunit 1;Mediator of RNA polymerase II transcription subunit 1.1)
- unc-130 (Forkhead box protein unc-130)
- unc-17 (Vesicular acetylcholine transporter unc-17)

Gene set: R3AR(WBbt:0004035)
